Organism: Homo sapiens
Source: miEAA, miRPathDB Reactome mature

microRNAs (4):
hsa-miR-4643, hsa-miR-433-3p, hsa-miR-140-5p, hsa-miR-7109-3p

microRNA set: FGFR2c ligand binding and activation
